Organism: Homo sapiens
Source: miEAA, NPInter mature

microRNAs (4):
hsa-miR-1224-3p, hsa-miR-382-5p, hsa-miR-425-5p, hsa-miR-613

microRNA set: RP1-317E23.6
